villous adenoma
Rattus norvegicus, Rat Genome Database disease ontology annotations

An adenoma that is located in the colon and other places in the gastrointestinal tract and sometimes in other parts of the body.

Identifier: DOID:0050869
Synonyms: villous adenomas
Parent terms: is a adenoma
Evidence codes: ISO sequence orthology

Genes annotated directly (1):
- Rnf43 (ring finger protein 43): ISO PMID:24512911
